Kinase: PRKAA1 (protein kinase AMP-activated catalytic subunit alpha 1)
Organism: Homo sapiens
Source: KEA3, mentha library
Content: binding partners from mentha

Interacting proteins (128):
SIK1, STIM2, ELAVL1, MCL1, MARK1, FKBP5, PRKAA2, PPP2R1B, KSR2, PRKAG2, HDAC5, NOTCH1, MARK2, RFX6, RBPMS, HMBOX1, IKZF3, PNMA5, G3BP1, FNIP1, DDA1, VPS52, MARK4, PPM1A, FMR1,
SND1, HOMEZ, TLE5, TUBA1A, MAP3K7, PARP1, THAP1, MCM2, VPS37B, BRSK2, YWHAE, KIF16B, PHKG2, FSBP, HSP90AA1, EIF5B, PPARG, NUAK2, CTBP1, SNRK, KRT40, EPM2A, HSP90AB1, CFTR, GOLGA2,
MTUS2, TRAK2, PPP2CA, CDC37, USP10, PHC2, RAD54B, ULK2, SLC25A5, PPM1F, TXNIP, MAST3, PRKAB1, PA2G4, CRBN, PRKAB2, ABI1, DCLRE1C, HSPA5, TSC22D4, GABARAP, PLEKHA4, TOMM34, ACACA, GATA1,
L3MBTL3, MDM4, PPARGC1A, TRIP6, NTRK1, DVL2, TRIM27, YWHAZ, ZBED1, PRKAA1, FANCA, CRTC2, FXR2, ANG, NUAK1, STK11, SUPT16H, CPE, ULK1, ASPM, CAMKK1, UBXN11, EP300, CUTA, PRKAG3,
SUN2, SIK3, CCDC8, BHLHE40, PRKAG1, SRPK2, PPM1E, MORC4, BRSK1, ROPN1, SSX2IP, VCP, HSPA4, CCKBR, FANCG, TSC2, SCLT1, PSMD11, MTOR, CDX4, MARK3, INO80E, ABI2, USP2, RPTOR,
INSR, SIK2, RIMBP3
